Organism: Homo sapiens
Source: Enrichr library PFOCR Pathways 2023
Set type: genes read from a pathway figure of a published paper
Resource: https://pfocr.wikipathways.org/

Genes (13):
- ATG13 (autophagy related 13)
- SIM1 (SIM bHLH transcription factor 1)
- CA1 (carbonic anhydrase 1)
- NR1I3 (nuclear receptor subfamily 1 group I member 3)
- YAP1 (Yes1 associated transcriptional regulator)
- RCN2 (reticulocalbin 2)
- VPS36 (vacuolar protein sorting 36 homolog)
- RCN1 (reticulocalbin 1)
- GPX2 (glutathione peroxidase 2)
- CPS1 (carbamoyl-phosphate synthase 1)
- SIM2 (SIM bHLH transcription factor 2)
- MID1 (midline 1)
- HES1 (hes family bHLH transcription factor 1)

Gene set: PMC6788756 F2
Study: PMC6788756
